Gene list: Bronchomalacia
Species: Homo sapiens
Database: Enrichr library DisGeNET
Set type: genes associated with a disease
Resource: https://www.disgenet.org

Genes (9):
ORC6 FLNB FGFR2 HRAS FGFR1 LTBP4 ERF ORC4 POR
